Enpp6
Mus musculus, miEAA, miRTarBase mature

microRNAs (3):
mmu-miR-144-3p, mmu-miR-219a-5p, mmu-miR-32-5p
